GlyGen Glycosylated Proteins
Organism: Homo sapiens
Source: Harmonizome
Proteins glycosylated by saccharide ligands from glycosylation site citations

PTGDS, WFDC2 (G95389BC)
CD59 (G16389EC)
BGN, IGHM, LAMP1, LUM (G84492TS)
LTF, PIGR, UMOD (G65540UB)
APMAP (G10609HO)
ORM2 (G98559XP)
SHBG (G69062KW)
EGFR (G40490KT)
TFPI (G45700OA)
VTN (G04273XP)
PTGDS (G19993OB)
HP (G18013WR)
CGA, CGB3 (G39540XG)
CGA (G31372JR)
ICAM3 (G74518AV)
LAMP1, VWF (G75568BH)
FBN1, LUM, OLFML3 (G65807AE)
CDH5 (G05751AZ)
APOB (G37020YV)
IGHA1 (G00979XR)
EGFR (G79556AB)
IGHM (G87694ZF)
MUC2 (G29025YS)
CD59, KNG1, PIGR, PTGDS (G44778BV)
CD63, KLK3 (G96091TT)
MUC2 (G30304IT)
CELA3B (G16536EO)
ACE2 (G55484MX)
ITIH1, ITIH2 (G95660LN)
PSAP (G54702KT)
